CK2A2 (casein kinase 2 alpha 2)
Homo sapiens, KEA3, The Kinase Library library

Content: substrates predicted from peptide-array kinase motifs

Predicted substrates (666):
ABCA2, ACACA, ACBD5, ACIN1, AHCYL1, ANAPC2, ANK3, ANKRD11, ANKRD26, ANKRD28, ANP32A, ANTXR1, AP3B1, APC, ARAP1, ARHGAP5, ARHGEF26, ARHGEF28, ARID4A, ARID4B, ARMCX3, ASAP1, ASAP2, ASCC2, ASMTL,
ASXL2, ATAD2, ATAD5, ATG4B, ATL1, ATN1, ATP10A, ATP2B1, ATRX, AVEN, BAP1, BAZ1B, BBS10, BCCIP, BIRC6, BMP2K, BOD1L1, BOP1, BRCA1, BRCA2, BRD1, BRD2, BRD3, BRD4, BRF1,
BRIP1, BRMS1, BRPF1, BRWD1, BSN, BYSL, BZW1, BZW2, CAAP1, CADPS2, CARD14, CBX5, CC2D1A, CCDC40, CCDC8, CCDC97, CD2BP2, CD320, CD6, CDC34, CDC37, CDC40, CDCA7L, CDYL, CEBPZ,
CECR2, CELSR1, CEP112, CEP152, CEP170B, CEP350, CEP68, CERS3, CERS6, CFAP97, CHAF1A, CHD2, CHD7, CHD8, CHGB, CHMP3, CHRAC1, CHRDL2, CIC, CLGN, CLNS1A, CLPX, CLSPN, CNKSR2, CNTRL,
CPD, CPSF2, CPSF3, CRACDL, CRAMP1, CSPP1, CSTF3, CTDP1, CTNNA1, CTNNA2, CTNNA3, CTR9, CTU2, DAPK2, DCAF5, DCAF6, DCAF8, DCLRE1C, DDX10, DDX11, DDX27, DDX42, DDX46, DDX54, DEK,
DENND2C, DENND4C, DHX16, DHX57, DIDO1, DIS3L2, DLC1, DMTN, DMXL1, DNAJB2, DNAJC1, DNAJC17, DNAJC2, DVL2, DVL3, EAPP, EEF1B2, EEF1D, EFCC1, EFTUD2, EHBP1L1, EHD2, EIF1AD, EIF3C, EIF3CL,
EIF3F, EIF4G2, EIF5B, EIPR1, EME1, ENOX2, EPB41L1, EPB41L2, EPB41L3, EPC1, EPC2, ERCC6, ESCO2, ESPL1, EVI5, EXO1, F5, FAM161A, FAM174C, FAM177A1, FAM193A, FAM219A, FAM219B, FAM234B, FANCM,
FBLN2, FBRSL1, FBXO31, FBXW5, FBXW9, FERMT2, FEZ2, FIP1L1, FNBP4, FOXN3, FRA10AC1, FRMPD4, FTO, FTSJ3, FUNDC1, FURIN, FYB1, G3BP1, G3BP2, GAB2, GCFC2, GEMIN8, GIT1, GNAI3, GOLGA4,
GOPC, GPALPP1, GPATCH1, GPN1, GPRASP2, GRWD1, GSE1, GTF2A1, GTF3C1, GTPBP4, HACD3, HAUS7, HDAC1, HDAC2, HDAC3, HDAC4, HDAC5, HDAC6, HDGF, HEATR6, HERC1, HERC2, HIRIP3, HIVEP1, HJURP,
HMX3, HNF1A, HNRNPH1, HP1BP3, HSP90AA1, HSP90AB1, HSP90B1, IFNAR2, IFRD2, IFT38, IGF2R, IK, INCENP, INPPL1, INTS10, INTS3, IP6K2, IPO5, IPO8, IRAG1, IRS4, ISY1, IWS1, JHY, JMY,
JRKL, KANSL2, KAT6A, KAT6B, KDM1A, KDM2A, KDM2B, KDM4A, KDM5A, KDM7A, KHDC4, KIAA1143, KIAA1671, KIDINS220, KIF13A, KIF27, KMT2B, KRI1, L1CAM, LARP1, LEMD3, LEO1, LIG1, LIMA1, LMBRD1,
LRATD1, LTV1, MAGED4, MAGED4B, MAK16, MAP1A, MAP9, MARCHF7, MARVELD2, MAX, MCM10, MCM2, MCM3, MCM6, MDC1, MDN1, MED13L, MFAP1, MIER1, MIER3, MIS18BP1, MLH1, MLLT1, MLLT3, MLPH,
MLXIP, MPHOSPH10, MRE11, MRTO4, MSH6, MSL3, MTCL1, MTCL3, MTRES1, MYBBP1A, MYCBP2, MYCN, MYH14, MYH9, MYLK, MYO10, MYO18A, MYOM2, MYPN, MYSM1, NACA, NACA2, NAP1L4, NBAS, NCAPG,
NCAPH, NECTIN1, NEK1, NEK3, NEMF, NES, NEXN, NFKB2, NFKBIA, NGRN, NIPBL, NMD3, NOB1, NOL8, NOLC1, NOM1, NOP14, NOP2, NPHP1, NPM1, NPM3, NRBP2, NRCAM, NRDC, NSRP1,
NUCKS1, NUCLEOLIN, NUFIP1, NUP133, NUP98, OPHN1, OSBP, OSBPL10, OSBPL5, OSBPL8, OTUD5, OXSR1, PABPC1L2A, PABPC1L2B, PACS1, PACSIN1, PACSIN2, PACSIN3, PAF1, PALS1, PAM, PARD6A, PARD6G, PARG, PAXBP1,
PBRM1, PCGF6, PCLO, PCM1, PCNP, PCYT1A, PDAP1, PDCL, PDE4D, PENK, PEX19, PGRMC1, PHACTR4, PHF10, PHF11, PHF14, PHF8, PHIP, PIAS1, PIEZO2, PJA1, PLA2G4A, PLEKHF1, PML, PNISR,
POGZ, POLR1A, POLR2A, POLR2F, POP5, PPFIA1, PPP1R11, PPP1R12A, PPP1R2, PPP1R7, PPP6R1, PPP6R3, PRCC, PRDM4, PRPF3, PRPF38A, PRPF40A, PRRC2A, PSIP1, PSMA3, PTEN, PTGES3, PTPN12, PTPRCAP, PURB,
PWP1, RAB11FIP1, RABGAP1, RABGAP1L, RABL6, RAD51AP1, RANBP2, RANBP3, RANGAP1, RAPGEF6, RAPH1, RASEF, RBBP6, RBM10, RBM17, RBM19, RBM25, RBM33, RBM5, RBM6, RBPJ, RCAN3, RCOR1, RCOR3, REEP4,
RERE, RETREG2, RETREG3, REV3L, RFC1, RIC8A, RIC8B, RILP, RIMBP2, RIOK3, RNF113A, RNF146, RNF4, RPL22L1, RPLP0, RPLP1, RPLP2, RPRD2, RREB1, RRN3, RRP12, RRP8, RSF1, RSL1D1, RTF1,
RUBCN, RUNDC3B, SAAL1, SAMD11, SAP30BP, SARNP, SART1, SASH1, SATB1, SCAF1, SCNM1, SDAD1, SDK1, SEC63, SEPTIN1, SEPTIN2, SEPTIN4, SEPTIN5, SEPTIN7, SESN1, SETD1A, SETD1B, SETD2, SETX, SF3A1,
SF3A3, SF3B2, SFSWAP, SH3BP2, SHPRH, SIN3A, SIRT2, SKA3, SKI, SLC18A1, SLC2A13, SLC41A2, SLC4A1AP, SLC4A2, SLC6A15, SLC9A5, SLF2, SLU7, SMARCA2, SMARCA4, SNAI2, SNAPC3, SNAPC4, SNRK, SNRNP200,
SNX1, SORT1, SPAG1, SPDYE3, SRPK1, SRPRA, SRRT, SSRP1, STARD13, STARD3, STIL, STIMATE, STIMATE-MUSTN1, STK26, STK3, STK33, STK39, STK4, STRN3, STRN4, STX17, STX1A, STX1B, STX4, SUB1,
SUGP1, SUPT5H, SUPT6H, SUZ12, SYDE1, TADA3, TAF1, TASOR, TBC1D2B, TBC1D9, TBX3, TCEAL3, TCEAL5, TCF12, TCOF1, TELO2, TFIP11, TG, TGIF1, THOC5, TIAM1, TINF2, TJP1, TJP2, TMCC2,
TMEM132D, TMEM181, TMEM87B, TMF1, TMPO, TMX1, TMX4, TOP2A, TOP2B, TRIM24, TRIM33, TRIP12, TRPC3, TTBK2, TTF1, TTF2, TYSND1, U2SURP, UBE2O, UBE2R2, UBL7, UBN1, UBR4, UCKL1, UFL1,
UIMC1, UNC93B1, USP10, USP14, USP16, USP20, USP37, USP42, UTP18, UTP20, UTP3, UVSSA, VAMP4, VARS1, VEZT, VPS13A, VPS13C, VPS13D, VPS4A, VPS4B, VPS50, WAPL, WASHC2A, WBP11, WBP4,
WDR43, WDR44, WDR55, WDR70, WDR75, WWOX, XPC, XPR1, XRCC1, XRN1, YJU2, ZBTB18, ZBTB33, ZBTB7A, ZC3H13, ZC3H14, ZC3H18, ZC3H4, ZC3H8, ZCRB1, ZEB1, ZEB2, ZFC3H1, ZFYVE19, ZMYM4,
ZNF106, ZNF292, ZNF367, ZNF500, ZNF513, ZNF609, ZNF629, ZNF639, ZNF652, ZNF654, ZNF704, ZNF830, ZNHIT3, ZRANB2, ZRANB3, ZZZ3
